Gene list: PMC9251069-Table 3.XLSX-up M Vs V-Unnamed 10
Species: Homo sapiens
Database: Enrichr library Rummagene signatures
Study: PMC9251069
Set type: gene sets mined from supplementary tables of open-access papers
Resource: https://rummagene.com/

Labelled up (1616):
RNF4, IL1RAP, SON, TMEM198, SCRN1, TSEN54, PHF23, TRIM47, OVCH2, NBL1, RIC8A, NAGK, DNAJB12, HFE, PI4K2A, TRERF1, SP5, IGSF8, HSPBAP1, SPAG1, SAXO6, NDUFB5, MYO1F, DONSON, CDK12,
GIT2, TNRC6C, DZIP1, ZNF99, MARCHF5, LILRA6, PPP2R5A, ACOT2, PYCR1, TRH, FASLG, BUD13, SEMA6D, SHISAL2B, FZR1, CDC14C, ALPL, ENTPD1, LEMD2, PHOX2A, TBC1D2, LIMCH1, TP53BP1, LAMTOR5, CAST,
RBPMS2, HCFC1R1, RPL5, PCDH18, DEFB124, SPPL3, UBE2S, SMAD6, HSD17B8, SEC61B, DOCK1, TMTC2, TMCC2, COQ10A, SCAMP5, THUMPD3, NPTX2, B4GALT4, APCDD1, TPI1, CDC42BPG, POU2F2, DNAJB11, LZTS2, GTF2I,
ASGR1, MX1, SERHL, NEDD9, CEPT1, CBL, LAMB3, NRBP1, KAT8, MAGEA1, TCEAL7, ACOT1, SCFD2, ASCC3, LPAR1, SULT1A1, SRGAP3, MAP3K10, ATP11C, PPM1A, SMPD1, FUT1, LTV1, TK2, TCAF1,
SHC2, CCDC7, HYI, KANSL2, OTUD1, SLC12A6, LILRB2, FBXL7, ITSN2, RBPJL, PLXNA2, CD163, NF2, PKN3, SERPINF2, CYP11B1, RIPOR2, SPIDR, GPR101, COLEC11, XKR9, WDPCP, TMEM250, SIGLEC1, MOGS,
MECP2, FBXO11, PFKL, CAPRIN2, LYSET, COLEC12, HMBOX1, SLC35A2, EMC7, IL11RA, SULT6B1, ATF3, WBP1, ZNF136, RASSF5, GMPR2, RRP7BP, TMEM234, TESC, ZNF208, CNOT8, APLP1, PPARD, ELF5, REG4,
TMEM200A, KLK11, LDLRAD4, SMAD7, GTF2E1, RAB5B, TRMT112, MAN2C1, MAN1C1, CEP70, COL8A1, DYNLL1, XPO6, KYAT1, VCAN, CUL2, ING4, MKNK1, ZNF296, CTTN, ZDHHC9, ATXN10, SRPK3, CSTF2T, SOCS1,
MARK3, CRTAC1, CACNB4, DEPDC5, RCN3, SLC9D1, OAS1, BCAS3, SMIM20, TNNT2, PDCD11, RRBP1, TRMT10C, ADAMTS2, SP140, GPR83, PRKCSH, HSP90B1, RAD23A, GMPPB, TRMT2A, CAPN8, NECTIN1, CCNL2, FAM193B,
BCL11A, ZNF821, GOLGA3, ALG2, PAX2, PCDHGC3, DSG2, TTLL2, HIPK2, NTMT1, ACYP1, SLC25A51, TRIM26, PID1, DTX3, PCBP4, FADS2, MEIS2, UBL4A, UBN1, HSP90B2P, PCK2, CNPY4, FSCB, TMEM59,
KRTAP5-10, TSC22D1, ALDH3B1, AGAP3, SPG11, NME2, EML2, SACK1B, BORCS8-MEF2B, PFDN6, UBE2E2, ADAP1, PTCH1, PLEKHN1, AMZ2, TGM2, PTPRS, PMF1, NOXA1, SAP18, MAGEA9B, DERL1, TRIB2, KRTAP5-2, DYNC1H1,
FAS, TRAF3IP2, MAPK8IP3, CD44, STXBP2, KCNQ5, POP5, PDGFRB, UBE2L6, SDHD, AASDH, JKAMP, RUNX3, BHLHE40, NIPAL2, TMBIM1, ZNF836, SULT1A3, SOX13, PLD1, FOXP2, CYP3A5, SEH1L, SPATA9, EEF1D,
CAT, CMYA5, PAX6, MAGEA10, ZNF582, DDRGK1, PLA2G15, TNIP1, VWA5A, JADE2, FBLN1, GHRL, SLC35E2B, ADAR, LCAT, EPB41L2, PARVB, ACAT2, ANK3, ASB13, CHST9, DOCK4, IRF3, RNF121, INPP5D,
GLUD2, SLC33A2, GSTM4, PIP5K1C, SARDH, RFXANK, CDC20, PCCA, RPE, TPGS2, ORMDL3, SLC12A7, FAM47E, CYP3A43, CSTF2, TNIK, MAGEA11, ANKRD16, EPS15L1, TUBB, RBM4, WWP2, ZFAND6, HMG20B, PLEKHA8P1,
NELFCD, CLIC1, SLFNL1, PPARGC1B, CHD9, HPGDS, TBC1D4, TEAD2, TICAM2, SOSTDC1, LRPPRC, MYCL, NIPAL3, USP19, SYNE2, CLDN4, PHF20L1, SMC4, SH2B1, MGMT, GSTM5, PLAC1, ZNF561, PDE8A, PIGC,
BMP3, SATB2, FAM107A, RPA2, ATXN7L1, DPM3, ID1, TVP23A, SMARCA2, STX18, KDM5B, TIMM23, METTL14, PDXDC1, RPL28, DSP, COL24A1, PLEKHA8, SIGLEC24P, INTS10, P2RX1, OCIAD2, ANAPC5, CDC14B, GDI1,
ROBO1, ZNF235, TJAP1, ADAM15, HLA-DQB1, TRPC4AP, PLEK2, BIN1, HIRIP3, ROPN1B, NAA60, NME2P1, ZBTB22, CAPN2, EIF4G2, RRAS, BLCAP, NDRG2, KLF3, NUDCD2, LRRC28, TMEM216, ING2, TPD52, TINF2,
SEMA7A, CNP, AFTPH, KRABD5, METTL26, LKAAEAR1, TSPAN4, APLP2, VOPP1, HABP4, QRICH1, TMEM25, LGALS8, FNBP1L, PDLIM7, MAGI3, STX16, PRDX2, LRRC8D, KIAA1671, MEF2B, NEK4, CALCA, OGG1, MAEA,
PLXNB2, PPAN-P2RY11, VTI1A, ZNF267, IGF1R, MR1, THBS4, ACVR2A, SEMA3B, ZNF575, COL4A4, CCDC74A, CAPRIN1, CD19, URI1, CSDE1, DGLUCY, SAXO2, RDH8, TMEM208, GTF2IRD1, PTOV1, SUPT16H, ASAH1, FRMD3,
RPP38, SEMA4G, SLC14A1, ZNF266, IL15, RCC1, CHPF2, BAZ1B, ABHD5, PDZRN3, SLURP2, TIMM23B, HOXC6, DYRK1A, DUS3L, MTARC2, ADH1B, MAGEA4, CCDC27, SORBS1, DUSP4, PRRG4, SCNN1G, KIFC3, IFT20,
IQGAP2, ZNF407, ZNF518B, TJP1, PHACTR3, METAP1, MGRN1, RBM4B, PAFAH1B2, PEX13, CAPN5, RYK, RTEL1, SLC25A52, UBE2E3, KCNH2, CBLC, ZFP64, ZNF7, GCA, ACSL5, GSPT1, LIAS, PLBD1, TMEM41A,
GSTM1, KLF5, ANAPC11, AK2, DHRS9, DDR1, SEPHS1, GPR142, TCEA1, UBE2D3, ZDHHC11B, KAZN, SFTPA1, PIK3IP1, GIMAP6, LILRA3, FNBP1, OSGIN1, EED, PTPN12, MAP7, SEC16A, SPP1, ZBTB7B, TTI2,
GBA1, MKNK2, ACSF2, MED19, BAIAP2, TP63, POGZ, PRELP, CNTD1, MPC2, RBM15, ST6GAL2, TPO, PKP4, P2RX2, PCID2, HIGD1B, PEG10, SPHK2, MX2, PPP4R1, TSNAX, SPI1, ACAP3, CGB7,
PHF2, NGLY1, SULF2, RCAN3, DNAJC5G, SIK1, PTCD2, ALDH1A1, SFN, SLC17A5, ACSS2, RALGDS, PTPN13, MCFD2, BAIAP3, STYXL1, VEGFA, KIFAP3, SLC2A14, TRAPPC12, SCARB2, AZIN1, TACR1, VDAC1, LAD1,
ZNF670, CCDC57, SAMD10, SLC18A1, RWDD4, MYO1E, MYBBP1A, UBTF, LHFPL2, OSGEPL1, BABAM1, JUP, UBA7, SH3YL1, TCEA3, PUF60, VRK3, GTF3C5, TH, SLC4A11, ACO2, ZNF484, GTPBP2, MAZ, ACIN1,
DUSP26, NAGS, TMIE, FAM107B, PFKP, PAG1, KREMEN1, SAFB, RAB34, HAPSTR1, SUOX, SIGLECL1, SDK1, SUCLA2, AARS2, GATA4, MOB2, LMX1B, AIFM1, ANXA11, THPO, IL18BP, LILRB5, FJX1, MAGEA6,
C1QA, TEX10, LILRA1, ECRG4, ZNF707, TBX3, OR52K2, ZNF107, ZNF454, SLC49A3, COX8A, FBN1, GRAMD1A, ELOB, NUDC, SPECC1L, GLUD1, ELOVL7, RPL39L, HSPB9, DGCR8, EWSR1, SPCS2, KIF3B, TPD52L1,
DISC1, ZNF706, GALNT2, ANKRD26, NHERF2, ARRB1, STUM, EFCC1, MPDU1, SLC1A2, CERKL, TNNT3, KLK5, TXNDC12, NFASC, TMEM121B, PCP4L1, PSMD3, TBC1D8, MPO, APBB1, GPR35, PDE8B, PMF1-BGLAP, KRT13,
NME4, DPF1, CCS, N4BP2L2, HIVEP2, RNF146, CFAP65, LHB, NDUFA3, PDZD7, TLE4, PRKAR1A, NCOA2, CSF2RA, NEDD4L, ARMCX2, MGA, IDH3B, MT-ND4, MAGEA12, ADAMTS19, GART, ACYP2, KCNJ14, BCL2L2,
PRR29, COL23A1, LARP1B, GPN1, ATP8B1, TEAD3, QSER1, ZNF184, PSMD1, FXYD3, CDHR5, CYB5A, CYLD, MSX2, NFATC1, OPTN, MAP1A, CLASRP, STON2, POSTN, GABPB1, SIX5, DNAJC4, CDC42, HAX1,
SLC25A14, GYS1, EP300, DLC1, KRT19, INTS12, CBX4, DLGAP1, VPS29, DUSP15, SAP30L, ZBP1, TMEM221, INTS14, COX7A2L, HDAC9, CREBBP, SMIM7, TMEM131, ISOC2, ATP2C1, ARHGEF11, CYREN, WDFY4, GALNS,
CLCC1, PPP1R15A, ZNF287, ASF1A, CYP4B1, MAGEA2, RDH5, SPINT2, HCRTR1, DIXDC1, TMCC1, PHLDA1, SRGAP2, LY6G5C, LARP4, COA5, ABHD14B, STK24, BCAP31, TMEM101, BLMH, UNC50, CDH1, KLF7, ZC3H13,
ERBIN, ENPP7, IP6K2, EIF4G1, CRACDL, FKBP1C, SYVN1, RPL23A, AHCY, SFT2D2, ITPRIP, ZCCHC17, SKAP1, PAMR1, SRPX, ACP7, ENTPD6, DLG3, STAU2, ACAA1, SUCLG2, SMARCA4, GPR161, TCF15, RARG,
STK25, KRTAP5-7, DCXR, SETD1A, DPP9, ELAC1, PRXL2C, IKZF3, ZFR2, MGST3, GDF15, NME1-NME2, FYRD1, MDK, ZFP36L1, RRP7A, PI4KB, RGS19, KLHL13, B4GALT2, SLC7A8, TEX38, ABHD11, DPM2, ELF3,
KLRD1, ZBED5, NTRK3, HPRT1, LAT2, PAK3, UBR1, KRT8, OR52K1, CUEDC2, PRRT3, NUBP1, SMIM19, MATN4, CREM, TRAPPC5, ZNF91, ELP1, UCKL1, PALM2AKAP2, SYT17, CARHSP1, FLNB, MND1, ITGB2,
WRNIP1, ASTL, PPP1R37, SLC2A3, TRIP12, NFATC2, DOC2B, TMEM160, BRAT1, SEPTIN8, ISOC1, ZNF692, PCMTD2, FAM114A1, STX5, TEX30, CKAP2L, TNFSF12-TNFSF13, FGFR1OP2, PBX3, ZNF638, DENND4C, TCF7L2, DRG1, PTPMT1,
WEE1, STK3, APTX, STRN, NOP9, ERICH5, TMEM9B, PRDX5, CDX2, FLII, MDH2, SYNPO, MBD1, ASPH, CD164, DTNB, SMOX, ADK, EHBP1, ZNF729, PDSS1, KCNN1, FSCN2, ZNF3, SQSTM1,
ENG, NEBL, RSPRY1, EGLN2, COMMD5, LILRB1, HBQ1, DAB2IP, RAC3, ST3GAL6, CYP11B2, EXOC7, MYCLP1, NHP2, TMUB2, MAGEA9, SAP25, DRD1, VILL, UTY, TRIM29, SERHL2, ZMYND8, RPP14, REN,
TMBIM4, CD3D, CFH, NUP153, TRAK1, OGFOD3, PLEKHH3, H1-7, OCLN, CCNK, LRRC8E, BPTF, NCAPH2, B9D2, CLSTN3, DDB2, PKNOX1, TNFSF12, GLDC, AUH, CD300LF, SLC35E2A, SPRTN, SSX2IP, PRR15,
MLLT10, SYNJ2, NEK1, JMJD7-PLA2G4B, HOXD3, DICER1, NMT1, MSANTD3, ENC1, SERTAD2, ENPP6, MPZL1, ATXN2L, USF1, DPH3, CPSF6, GPRASP1, ARCN1, GRAP, SLC25A1, RRP1, B3GNT5, DCTN3, PLPP2, DRC7,
FBXO2, RGMA, EPB41L3, MACF1, PCDHA3, KGD4, THBS3, RGN, POU3F1, FAM89B, EHMT2, ZBTB35, ARHGEF5, H2AZ2, CFAP410, SHANK2, ZNF383, CNTNAP5, CABYR, RBPMS, WDR48, DNMT3A, GPBAR1, SBNO2, MDGA1,
YKT6, SYNGR1, H2BC11, PPP2R5E, CCNY, SETD1B, CDCA8, SUCO, DTNBP1, MRPS11, B4GALNT3, NDUFAB1, RAB36, PLCE1, KCNQ2, DMAP1, OTULINL, PHKG2, ACOXL, SELENOS, CACNB1, DARS2, KDM4A, MPND, PHF6,
CCT5, TBC1D20, PDAP1, USO1, KLHL36, PPP3CA, NAPRT, PAF1, PAXX, ERAP1, ITPK1, AKT2, TRIOBP, ELMOD3, MYCBP2, ADAM28, AK3, MIB2, RAB3B, CRLS1, CXXC1, BMAL1, MAPKAP1, HMGCS1, PGRMC1,
DEDD2, CHCHD10, MAGEA3, BRPF3, NCS1, ASPSCR1, SPATA13, ACBD3, EOLA1, FANK1, PEX10, AMT, FAM168A, DPH3P1, CYP4F3, CCDC22, CCDC167, EFS, PIMREG, GTF3C2, HS6ST3, PROM2, B3GNT2, GUCY1A1, MCF2,
PPIL2, SYTL1, NBAS, INSR, UFD1, MTF2, MSH6, FAM171A2, YTHDF2, KIF9, CEACAM19, PRR14, CRELD1, SNX1, CCDC25, COPB1, CCDC120, TMBIM6, CMTM8, BAMBI, TGFB3, DPF2, GARIN4, MAPK3, ASL,
MYG1, IL1A, TRIP10, FKBP1A, TOP1MT, PRKRA, FAM47E-STBD1, MRPL4, SNAP25, ALS2CL, ST8SIA5, PLXNA3, SNRNP200, DDX59, PCBD2, RTN4, RREB1, NOTUM, APOA2, CMTM7, SRP68, CGB2, PLK2, HIP1, ZHX2,
AOPEP, CARF, NR2C2, PCYT2, CSF1, SLC9A3, PODNL1, PCBP2, ITPA, CLIC6, LARP1, ECM1, U2AF2, HSCB, COASY, IKBKB, PVALB, CLXN, NKIRAS1, ASCC2, FOXP1, LDLR, NR3C1, VPS26C, RUFY1,
DLGAP4, CCSER2, SEMA5A, ARFGAP3, FURIN, ARMC7, TRIM24, SETDB2, COL14A1, KLHDC4, SKP2, RPH3A, LRG1, PSMB9, AHCTF1, CZIB, ADORA1, CCDC137, ZNF562, APC, BAD, HDAC5, SEC22A, CHD3, TMEM150C,
LTB4R2, CGB1, CEACAM18, TOM1L2, CLDN19, CARD11, FAM174B, CMSS1, BCAR1, FGF10, PTMS, RSPO4, IHO1, RFT1, LAMA5, PPP1R13L, TXNRD2, FOXN1, ADH1C, PTPN6, IRF8, RPAIN, EPN2, ST6GAL1, CGB5,
TMPRSS5, DHPS, MED11, SP7, CCNT2, TRIM52, NUDT18, SRSF10, SMIM12, RGL1, KLF6, USP47, ARRDC2, AVEN, FAM161B, NCBP2, NR1H2, SMDT1, ECHDC2, OCEL1, LAYN, PDE1C, MSANTD4, TNFSF10, SERPINB6,
AGPAT2, TBL1X, TBX22, RABGEF1, SCN1B, R3HCC1, VGLL4, NRK, TMEM205, FAAP20, GIMAP1, PBXIP1, IMMP2L, SUPT3H, PITX2, PBLD, HLA-DQB2, OTULIN, CAPNS1, LRRC59, FGF13, IL34, PROSER2, LYPD3, ZNF841,
OSGEP, NCBP2L, TCF12, TBL1Y, UST, VSIG2, LOX, CES3, UXT, DBI, AFAP1L2, ADH1A, GLT8D1, SEZ6L2, ERF, LCMT1, ALCAM, ZNF398, SCAMP4, NDEL1, SLC18B1, EDARADD, GNAQ, REV1, CMKLR1,
RNF145, CRIP1, DAPK1, SLCO2B1, KANSL1, NCOA3, ENTPD4, DRD4, FAAP24, ZBTB7A, ATP8B4, CHEK2, NR1I3, SULT1A4, COA4, FUNDC1, BAX, GRAP2, DUOXA1, CBFB, NR4A2, MFGE8, SCAF1, KCTD21, ANO1,
MAPK13, EXD2, BMP7, SLC39A1, SEC31A, PAQR4, AARD, TCF4, C2CD2, SLC22A6, EIF2A, IGSF21, TRMT1L, TNFSF13, ECHDC1, LILRA2, HNRNPAB, YWHAB, TSPO, ABI3, CD63, SRRM2, OTOF, ZNF639, GSS,
HOXB8, CANX, FBXO4, HDAC6, NAA10, FAM111A, MAP7D3, GTPBP3, PPAN, RHOU, SHISA4, PDIA5, TP73, PSD4, GRAPL, ZNF268, NOP14, ZNF880, RAP1GAP, ARID1B, MAGEA8, TUT7, DHX58, GOLGB1, C1QTNF1,
GSTK1, ZC3H7A, GRIPAP1, GTF3A, PBX1, PLOD1, CCDC74B, PDXDC2P, CHP2, SMUG1, MAP3K4, PDZD8, SLC37A3, CCDC28B, RAD52, NDRG4, MXRA7, DOP1A, PIK3R3, WDR20, TRAPPC9, ACER2, MADD, PES1, RBM42,
RPS14, HEBP1, PIM3, OXR1, ZDHHC11, METTL21A, SETDB1, ZNF507, SH3BP1, EXOC4, KDM5A, CTDSP1, ANKFY1, GJB5, CGB8, ARFGEF1, PCSK2, SLC25A10, RBBP6, HOXC11, ANXA4, CUL4A, CGB3, SMG9, NECAB2,
ARHGEF19, LARGE1, RAB38, KAT6A, HSPA12B, CHMP2A, BRD2, NOVA2, ACE, HNRNPM, TYW3, PRMT1, MORN1, RFC2, ATG13, MIA, CEP350, PCDHGB7, EPB41L1, ZNF213, KDM5D, SLC26A9, GFRA2, RPEL1, SPINK4,
CACNB3, ST7L, ASPG, ACOX1, EMG1, CCDC102A, HNRNPF, ATP1A1, MDM4, VAV1, IDH3G, UBXN11, PSD3, SKAP2, PHACTR4, IGFBP2, SULT1A2, VPS36, IGSF9, LILRA4, CABP1, CCP110, ZBTB32, ACKR5, KMT2B,
TWIST2, OLFML1, QSOX1, CACNG4, ARHGEF2, MRPL17, GLYCTK, DUSP6, ARNT2, TRPC7, PAX1, RCOR3, SPRED1, SOWAHD, OPRM1, DHRS3, TULP4, H2BC5, HOXA1, NFAT5, INVS, AP2A2, MMAB, MPPED2, JADE1,
NDRG1, MED13, STAT5B, AHSG, DNMT1, HLF, RNASEH1, CCDC149, POLR2C, RBFOX1, SP100, TMEM185A, TACSTD2, GALC, PSMD14, ZC3H6, RIOK1, PTPN5, EIF6, PDE4DIP, PRMT8, FZD10, CALCRL, ISCU, EML4,
TTC7A, AGR3, AHI1, DIS3L2, NOL3, CDK13, NGEF, TIMM9, KMT5B, TMEM114, APLNR, FHIP2A, UIMC1, OSR1, RGS3, CATSPER2, HNRNPK, NRG1, HOXD10, P4HA1, SHBG, ALKBH2, MICOS10-NBL1, EOLA2, SAMD4B,
RBP4, CTNNA1, SPEN, CLEC10A, PYGL, FBXO34, JSRP1, GFPT1, HIBADH, RAD23B, ALDOA, POLD3, MSLN, DMAC2, MSC, MAP3K3, EPC2, ATAT1, EMSY, ZNF18, HS3ST6, PLA2G4B, TRAPPC6A, CYTH1, ODR4,
APOLD1, UBAP1L, LAT, EPDR1, TMEM171, GUCD1, FOXJ1, GPATCH8, SPATA22, DAP, GAS7, SLK, CIB1, SUMF1, CERS5, ZFYVE16, ANKRD50, GPX4, QTRT2, JOSD2, DNAJB5, SLC19A1, RBMS1, RASEF, KDM1A,
PRTN3, UBXN2A, TAB1, ARHGAP36, TMEM240, ASTN1, FUS, TPD52L2, SFTPA2, DALRD3, MARCHF6, CD320, CHTOP, TRPS1, NLRP1, VWA2, SP140L, VAMP1, CTNND1, HTATIP2, CRMP1, LSS, ABCC3, ZNF124, ACACA,
MCEE, SEC63, TROAP, FARSA, ECSIT, TIMM13, ARL13B, SZRD1, EGFL7, PKM, MAPT, ITFG1, ROPN1, MAGEA2B, FAM151A, NR2F2
